Phenotype: increased adrenal gland weight
Species: Mus musculus
Database: Mouse Genome Informatics, Mammalian Phenotype annotations of single-gene genotypes
Description: greater average weight of the pair of endocrine glands located above the kidney that are responsible for steroid hormone secretion from the cortex and neurotransmitter (such as epinephrine and norepinephrine) secretion from the medulla
Identifier: MP:0013307
Parent terms: is a abnormal adrenal gland weight

Genes whose perturbation gives this phenotype (4):
- Cyp27a1 (cytochrome P450, family 27, subfamily a, polypeptide 1): Cyp27a1<tm1Elt>/Cyp27a1<tm1Elt> PMID:11001949
- Lhcgr (luteinizing hormone/choriogonadotropin receptor): Lhcgr<tm1Hht>/Lhcgr<tm1Hht> PMID:15514086
- Ppargc1a (peroxisome proliferative activated receptor, gamma, coactivator 1 alpha): Ppargc1a<tm1Aztc>/Ppargc1a<+>
- Wwox (WW domain-containing oxidoreductase): Wwox<tm1Ria>/Wwox<tm1Ria> PMID:18487609
